SA node cell action potential
Mus musculus, Gene Ontology annotations

An action potential that occurs in a sinoatrial node cardiac muscle cell.

Identifier: GO:0086015
Synonyms: SA node cardiac muscle cell action potential; SAN cardiac muscle cell action potential; sinoatrial node cardiac muscle cell action potential
Parent terms: is a cardiac muscle cell action potential; part of SA node cell to atrial cardiac muscle cell signaling
Child terms with annotated genes: membrane depolarization during SA node cell action potential (3); membrane repolarization during SA node cell action potential (1)
Aspect: biological process
Evidence codes: IEA electronic annotation; IMP mutant phenotype; ISO sequence orthology

Genes annotated directly (5):
- Ank2 (ankyrin 2, brain): involved in, IMP PMID:18832177
- Hcn4 (hyperpolarization-activated, cyclic nucleotide-gated K+ 4): involved in, IEA; ISO
- Scn5a (sodium channel, voltage-gated, type V, alpha): involved in, IEA; ISO
- Scn3b (sodium channel, voltage-gated, type III, beta): involved in, IMP PMID:19796257
- Gja5 (gap junction protein, alpha 5): acts upstream of or within, IMP PMID:11046183

Further genes annotated to more specific terms (2):
Cacna1d Kcna5
